# aspartate transmembrane transport

Organism: Rattus norvegicus
Source: Gene Ontology annotations
Aspect: biological process
Evidence codes: IBA biological aspect of ancestor; IDA direct assay; IEA electronic annotation; IMP mutant phenotype; ISO sequence orthology; ISS sequence or structural similarity

The process in which aspartate is transported across a lipid bilayer, from one side of a membrane to the other.

Genes annotated directly (12):
- Slc7a13 (solute carrier family 7 member 13): involved in, IEA; ISO
- Slc25a18 (solute carrier family 25 member 18): involved in, IBA
- Lrrc8b (leucine rich repeat containing 8 VRAC subunit B): involved in, IBA
- Lrrc8c (leucine rich repeat containing 8 VRAC subunit C): involved in, IMP PMID:28833202; IBA
- Lrrc8a (leucine rich repeat containing 8 VRAC subunit A): involved in, IMP PMID:28833202; IBA
- Slc3a1 (solute carrier family 3 member 1): involved in, IEA; ISO
- Lrrc8e (leucine rich repeat containing 8 VRAC subunit E): involved in, ISS; IBA; IEA; ISO
- Lrrc8d (leucine rich repeat containing 8 VRAC subunit D): involved in, IMP PMID:28833202; ISS; IBA; ISO
- Slc13a3 (solute carrier family 13 member 3): involved in, IDA PMID:10992006; IDA PMID:15836629
- Slc25a13 (solute carrier family 25 member 13): acts upstream of or within, ISO | involved in, IBA; IEA; ISO
- Slc25a22 (solute carrier family 25 member 22): involved in, IBA
- Slc25a12 (solute carrier family 25 member 12): involved in, IBA; ISO

Further genes annotated to more specific terms (10):
Gfap, Slc1a1, Slc1a5, Slc1a2, Slc1a6, Slc1a4, Ucp2, Ntsr1, Slc1a3, Prkcd

Identifier: GO:0015810
Parent terms: is a amino acid transmembrane transport; is a C4-dicarboxylate transport; is a acidic amino acid transport; is a nitrogen compound transport; is a carboxylic acid transmembrane transport
Child terms with annotated genes: D-aspartate transmembrane transport (6); L-aspartate transmembrane transport (12)
